# apoptotic nuclear changes (GO:0030262)

Organism: Caenorhabditis elegans
Source: WormEnrichr library Coexpression Predicted GO Biological Process 2018
Set type: genes predicted for the term from their co-expression with genes already linked to it

Genes (115):
- lin-37 (uncharacterized protein)
- evl-20 (ADP-ribosylation factor-like protein 2)
- tipn-1 (Protein TIPIN homolog)
- rsp-6 (putative splicing factor, arginine/serine-rich 6)
- homt-1 (Alpha N-terminal protein methyltransferase 1)
- mdt-18 (Mediator of RNA polymerase II transcription subunit 18)
- ubc-16 (Ubiquitin-conjugating enzyme E2 W)
- mrpl-13 (Ribosomal protein L13)
- F44E2.6 (Peptide-methionine (R)-S-oxide reductase;putative methionine-R-sulfoxide reductase B)
- mes-3 (Polycomb protein mes-3)
- mdt-10 (Mediator of RNA polymerase II transcription subunit 10)
- puf-12 (Pumilio domain-containing protein 12)
- T20B12.7 (Anamorsin homolog)
- mrps-11 (Ribosomal protein S11)
- F49C12.11 (Translation machinery-associated protein 7 homolog)
- immp-1 (Peptidase S26 domain-containing protein)
- ZK1127.4 (Protein BCCIP homolog)
- exos-7 (Ribosomal RNA-processing protein 42)
- F33H2.3 (Acidic leucine-rich nuclear phosphoprotein 32-related protein 1)
- cyn-10 (Peptidyl-prolyl cis-trans isomerase 10)
- csc-1 (Chromosome segregation and cytokinesis defective protein 1)
- cdt-1 (CDT1 Geminin-binding domain-containing protein)
- lin-52 (Protein lin-52)
- rpb-7 (DNA-directed RNA polymerase II subunit RPB7)
- his-72 (Histone H3.3 type 2)
- bud-31 (Protein BUD31 homolog)
- C48B6.2 (U3 small nucleolar ribonucleoprotein imp3)
- emg-1 (Ribosomal RNA small subunit methyltransferase nep-1)
- smu-2 (Smu-2 suppressor of mec-8 and unc-52 protein)
- rfk-1 (riboflavin kinase)
- luc-7L (LUC7-related splicing factor homolog)
- popl-4 (Ribonuclease P protein subunit p29)
- C06E1.9 (ASCC2 family CUE domain-containing protein)
- pmlr-1 (FHA domain-containing protein)
- rsp-2 (putative splicing factor, arginine/serine-rich 2)
- mdt-20 (Mediator of RNA polymerase II transcription subunit 20)
- cec-4 (Chromo domain-containing protein cec-4)
- R04A9.7 (Non-specific serine/threonine protein kinase)
- repo-1 (Splicing factor 3A subunit 2)
- baf-1 (Barrier-to-autointegration factor 1)
- Y48A6B.3 (Putative H/ACA ribonucleoprotein complex subunit 2-like protein)
- rrsr-1 (Ribosome biogenesis regulatory protein homolog)
- snr-5 (putative small nuclear ribonucleoprotein F)
- cir-1 (CBF1-interacting co-repressor CIR N-terminal domain-containing protein)
- pola-1 (DNA polymerase)
- sex-1 (Steroid hormone receptor family member cnr14)
- riok-2 (Serine/threonine-protein kinase RIO2)
- tsen-2 (tRNA-intron lyase)
- snr-1 (Small nuclear ribonucleoprotein Sm D3)
- cyn-12 (Peptidyl-prolyl cis-trans isomerase)
- flwr-1 (Calcium channel flower)
- F54E7.9 (N-terminal methionine N(alpha)-acetyltransferase NatE)
- lmtr-2 (Ragulator complex protein LAMTOR2 homolog)
- ubc-3 (UBC core domain-containing protein;UBIQUITIN_CONJUGAT_2 domain-containing protein)
- ife-2 (Eukaryotic translation initiation factor 4E-2)
- mag-1 (Protein mago nashi homolog)
- brc-1 (Breast cancer type 1 susceptibility protein homolog;RING-type E3 ubiquitin transferase BRCA1)
- apc-11 (Anaphase-promoting complex subunit 11)
- fndc-1 (FUN14 domain-containing protein fndc-1)
- znf-593 (Zinc finger protein 593 homolog)
- knl-3 (Kinetochore NuLl)
- lnp-1 (Endoplasmic reticulum junction formation protein lunapark;Endoplasmic reticulum junction formation protein lunapark-1)
- C47G2.3 (Mitochondrial import inner membrane translocase subunit tim-22)
- tin-10 (Mitochondrial import inner membrane translocase subunit Tim10)
- nst-1 (Guanine nucleotide-binding protein-like 3 homolog)
- ZK1127.5 (putative RNA 3'-terminal phosphate cyclase-like protein)
- W09C5.1 (Ribosome biogenesis protein NSA2 homolog)
- snr-3 (Sm domain-containing protein;putative small nuclear ribonucleoprotein Sm D1)
- ula-1 (NEDD8-activating enzyme E1 regulatory subunit)
- lsm-3 (U6 snRNA-associated Sm-like protein LSm3)
- rnp-2 (RRM domain-containing protein)
- rfc-2 (Replication factor C subunit 2)
- pro-1 (Pre-rRNA-processing protein pro-1)
- F53E10.6 (RRP15-like protein)
- arch-1 (Protein archease-like)
- elof-1 (Transcription elongation factor 1 homolog)
- gos-28 (Golgi SNAP receptor complex member 1)
- prp-40 (Pre-mRNA-processing factor 40 homolog B;WW domain-containing protein ZK1098.1)
- F52C12.6 (Protein kinase domain-containing protein;non-specific serine/threonine protein kinase)
- snfc-5 (SWI/SNF Subunit INI1 DNA binding domain-containing protein)
- rnp-3 (RRM domain-containing protein)
- lsm-4 (putative U6 snRNA-associated Sm-like protein LSm4)
- bmk-1 (Kinesin-like protein)
- lsm-5 (U6 snRNA-associated Sm-like protein LSm5)
- skr-7 (Skp1-related protein)
- F22B5.10 (Calcium load-activated calcium channel homolog)
- hpl-2 (Chromobox protein homolog hpl-2)
- skr-10 (Skp1-related protein)
- xnp-1 (Transcriptional regulator ATRX homolog)
- elpc-4 (Elongator complex protein 4)
- hel-1 (Spliceosome RNA helicase DDX39B homolog)
- kin-10 (Casein kinase II subunit beta)
- cku-80 (ATP-dependent DNA helicase II subunit 2;Ku C-terminal domain-containing protein;Ku_PK_bind domain-containing protein)
- kbp-2 (Mediator of RNA polymerase II transcription subunit 21)
- F25H9.7 (Succinate dehydrogenase assembly factor 3)
- gna-1 (Glucosamine 6-phosphate N-acetyltransferase)
- wdr-46 (WD repeat-containing protein 46)
- dpy-30 (Dosage compensation protein dpy-30)
- snrp-3 (U1 small nuclear ribonucleoprotein C)
- cdl-1 (Histone RNA hairpin-binding protein)
- ung-1 (Uracil-DNA glycosylase)
- ubc-14 (Ubiquitin-conjugating enzyme E2 G2)
- rpa-2 (Replication protein A C-terminal domain-containing protein)
- sftb-6 (Splicing factor 3B subunit 6-like protein)
- syx-3 (Putative syntaxin-3)
- rnh-1.0 (Ribonuclease H1;ribonuclease H)
- E02H1.1 (putative dimethyladenosine transferase)
- csn-5 (COP9 signalosome complex subunit 5)
- set-1 (Histone-lysine N-methyltransferase set-1;SET domain-containing protein)
- coq-4 (Ubiquinone biosynthesis protein coq-4, mitochondrial)
- rpb-9 (DNA-directed RNA polymerase II subunit rpb-9)
- phip-1 (Sex-regulated protein janus-B)
- rsp-4 (putative splicing factor, arginine/serine-rich 4)
- T24H7.2 (Hypoxia up-regulated protein 1)
- cpf-2 (RRM domain-containing protein)
